histone H3T3 kinase activity
Xenopus tropicalis, Gene Ontology annotations

Catalysis of the reaction: histone H3-threonine (position 3) + ATP = histone H3-phosphothreonine (position 3) + ADP. This reaction is the addition of a phosphate group to the threonine residue at position 3 of histone H3.

Identifier: GO:0072354
Synonyms: histone H3-T3 kinase activity; histone kinase activity (H3-T3 specific); histone threonine kinase activity (H3-T3 specific); histone-threonine kinase activity (H3-T3 specific)
Parent terms: is a protein serine/threonine kinase activity; is a histone H3 kinase activity
Aspect: molecular function
Evidence codes: IBA biological aspect of ancestor

Genes annotated directly (1):
- haspin (histone H3 associated protein kinase): enables, IBA
